Transcription factor: Erg (ETS transcription factor) (part 6 of 7)
Species: Mus musculus
Database: UniBind robust binding sites
Method: ChIP-seq peaks with a well-placed motif match, within 1000 bases of a transcription start site; from most of the collection's experiments

Genes with a site, most supported first, continued:
1110059G10Rik, Kif15, Gm47171, Ccr1, Ppp2r3d, Praf2, Ccdc120, Pim2, Tbc1d25, Ddx3x, ENSMUSG00000093217, Cask, Gm14636, Chst7, ENSMUSG00000082855, Jade3, Il13ra1, Slc25a43, C1galt1c1, Aifm1, Mbnl3, Plac1, Htatsf1, F9, Eola1,
Mamld1, Mtm1, Cd99l2, Zfp185, L1cam, Mir7091, Fam50a, ENSMUSG00000048709, Pls3, Dmd, Pdk3, Maged1, Gspt2, Ophn1, Dlg3, Cited1, Gm14858, Atrx, Cox7b, Tlr13, Cysltr1, ENSMUSG00000093916, Cldn34c1, Tspan6, Cenpi,
Btk, Rbm41, Amot, Maged2, Hsd17b10, Gpr143, Ubqln2, Gm8534, Acot9, Sh3kbp1, Fancb, Mospd2, Ofd1, Rab9, Gm1720, G530011O06Rik, Xkr4, ENSMUSG00000102706, Sntg1, Slco5a1, ENSMUSG00000088943, Gm38342, Gm25166, Crispld1, Gm16070,
Defb44-ps, Mir206, Lincmd1, Gm20587, Gm7094, ENSMUSG00000099343, Gm4956, ENSMUSG00000101468, Gm20954, Gm26418, Spata31e2, Phf3, ENSMUSG00000098529, ENSMUSG00000101093, Gm37591, Gm38173, Rab23, Cfc1, Gm37127, Gm37146, ENSMUSG00000087589, Gm33533, ENSMUSG00000103159, Cnga3, ENSMUSG00000102650,
Cracdl, Lyg1, Rev1, Gm16152, ENSMUSG00000103531, Pdcl3, Mir6349, 1700066B17Rik, Slc9a2, Gm37623, Pou3f3, ENSMUSG00000060424, Gm20646, Fhl2, Gm29610, Gm18303, Gm8326, Dnah7c, Gm28320, Cavin2, Gm17767, Gm28055, Gm28323, Dnah7a, Stk17b,
Rftn2, ENSMUSG00000097649, ENSMUSG00000087022, ENSMUSG00000104310, Flacc1, Mpp4, Als2, ENSMUSG00000089276, ENSMUSG00000089093, Gm26287, Bmpr2, Ica1l, Nbeal1, ENSMUSG00000081562, Icos, ENSMUSG00000085842, ENSMUSG00000077884, Cmklr2, Zdbf2, ENSMUSG00000087561, ENSMUSG00000092705, Fastkd2, Mdh1b, D630023F18Rik, Map2,
Kansl1l, Spag16, Mreg, Igfbp5, Gm29185, ENSMUSG00000098697, 6030407O03Rik, Tmbim1, Mir26b, Cyp27a1, Ihh, ENSMUSG00000099204, Gm28902, Slc4a3, Gm38265, Gm28386, Mogat1, ENSMUSG00000090486, ENSMUSG00000100562, Gm19027, Ap1s3, Serpine2, Gm29125, Gm37645, ENSMUSG00000087008,
Irs1, Gm28941, Gm36999, Slc19a3, Ccl20, Gm7609, Gm52950, Gm16028, Sp140, ENSMUSG00000094834, Gm28627, Gm37447, Ecel1, Chrnd, Chrng, Gigyf2, Usp40, Dnajb3, Ugt1a1, Gm29538, Glrp1, Gm38130, 1700067G17Rik, C030007H22Rik, ENSMUSG00000101662,
Gbx2, LOC102637806, Ackr3, Gm38277, Gm28723, ENSMUSG00000098368, Col6a3, Espnl, ENSMUSG00000100253, Ift54, Twist2, Gm29100, Gpc1, 9430060I03Rik, Farp2, Bok, ENSMUSG00000101952, Gm7891, 1810006J02Rik, Cdh20, Rnf152, Gm17634, Gm28404, Gm15391, Serpinb7,
Gm24553, Serpinb10, Serpinb8, ENSMUSG00000100457, Cntnap5a, Gm17916, Gm28882, Inhbb, Ptpn4, Gm17973, ENSMUSG00000101275, ENSMUSG00000101791, ENSMUSG00000081130, Htr5b, Gm37551, ENSMUSG00000101600, Rab3gap1, ENSMUSG00000099760, Gm37283, Yod1, Gm37163, AA986860, Gm28856, Pigr, Il24,
Gm37084, ENSMUSG00000099959, Fam72a, Rab7b, Gm38067, Lemd1, Sox13, Gm8596, Prelp, Ppfia4, Tmem183a, Ppp1r12b, ENSMUSG00000077846, Lgr6, Gm26642, Pkp1, Tmem9, Inava, Gm37552, Gpr25, ENSMUSG00000104366, Gm24086, Gm25609, Gm37124, Gm43544,
Gm37655, Gm16304, Crb1, Aspm, Cfh, Cdc73, Rgs2, Rgs18, Gm18751, Gm19136, Ptgs2os2, 1700025G04Rik, Nmnat2, ENSMUSG00000079138, Gm46246, Teddm1b, Gm29291, Gm25336, 4930532M18Rik, 4930452N14Rik, Gm29282, Gm5532, Gm38038, Nphs2, ENSMUSG00000102961,
Angptl1, Gm28693, Gm28694, Gm37682, Gm36975, ENSMUSG00000103522, Gm25789, ENSMUSG00000102817, Tnfsf4, Dnm3, Fmo1, Gm22434, ENSMUSG00000092188, Sell, Selp, ENSMUSG00000103383, Gm18407, Gpa33, ENSMUSG00000091393, Uck2, ENSMUSG00000102909, Lrrc52, Gm37524, Pbx1, Hsd17b7,
3110045C21Rik, ENSMUSG00000053925, Fcrlb, Gm10522, Fcgr2b, Pcp4l1, Adamts4, Nectin4, F11r, Gm37010, ENSMUSG00000073492, Kcnj10, Cfap45, Or10j3, Fcer1a, Or10j2, Ackr1, Aim2, Cadm3, Ifi209, Ifi208, Gm7871, Mndal, Ifi211, Ifi202b,
Spta1, Gm38081, ENSMUSG00000103367, Gm15423, Gm37706, Cdc42bpa, Mixl1, Gm36961, Gm37431, ENSMUSG00000102276, Dnah14, Enah, Gm37177, Trp53bp2, ENSMUSG00000073482, Gm37516, Gm37542, Gm37986, ENSMUSG00000103451, Gm38358, Hlx, Mtarc1, ENSMUSG00000088562, C130074G19Rik, Eprs1,
ENSMUSG00000097261, Gm2061, 5033404E19Rik, Gm37849, Gm43496, Gm37896, Gm37929, Vash2, Gm31373, Gm38188, Traf5, Gm26879, Sertad4, Gm15867, Syt14, Gm37691, Cd34, Gm37334, Gm37027, Cr2, ENSMUSG00000099208, Gm6667, H60c, Gm30570, Gm21781,
Syne1, ENSMUSG00000110983, Ust, Samd5, Gm25635, Gm48697, Gm32172, ENSMUSG00000112494, Gm24343, Gm48844, Gm37299, ENSMUSG00000111888, Gm47770, Ect2l, Hebp2, Arfgef3, Gm32926, ENSMUSG00000110958, Map7, ENSMUSG00000111006, Hbs1l, 4930455C13Rik, ENSMUSG00000037535, Gm5420, Gm23839,
ENSMUSG00000097053, Gm10825, Slc2a12, Eya4, Slc18b1, Vnn3, Gm53002, Moxd1, ENSMUSG00000087400, Enpp1, Enpp3, ENSMUSG00000112803, Gm8681, Hey2, Gm48093, Gm47704, Nkain2, Gm47929, Zup1, Calhm5, Gm26564, Ccn6, ENSMUSG00000111055, ENSMUSG00000111358, Gm31992,
ENSMUSG00000111665, Gm47867, 5730435O14Rik, ENSMUSG00000111131, ENSMUSG00000086434, ENSMUSG00000111293, Cd24a, Gm48065, Gm47389, Grik2, Gprc6a, Dcbld1, Rps19-ps10, Gm47644, Gm36229, Hsf2, 4930467K11Rik, Pkib, Mcu, ENSMUSG00000071280, Micu1, Ddit4, Spock2, Vsir, ENSMUSG00000104762,
Gm47919, Tspan15, Supv3l1, 4930507D05Rik, Ccar1, ENSMUSG00000088674, Pbld2, Pbld1, Mypn, Sirt1, 1700023F02Rik, 1110002J07Rik, Gm26576, Egr2, ENSMUSG00000074999, 4930563J15Rik, Zfp365, ENSMUSG00000111941, Mrln, Slc16a9, Gm48023, Cisd1, Ipmk, Adora2a, Lrrc75b,
Ggt1, ENSMUSG00000055872, Gm5134, Zfp280b, Slc5a4a, Pttg1ip, Krtap10-35, Dnmt3l, Gatd3a, ENSMUSG00000084496, Mir6908, Gm47015, Mier2, Bsg, Gm25794, Gm48495, Prtn3, Elane, ENSMUSG00000111897, Gm15122, Adamtsl5, Onecut3, Btbd2, Lmnb2, Creb3l3,
Atcay, Tbxa2r, Mfsd12, Smim24, Mir1191b, Nfic, ENSMUSG00000076228, Gm16106, Gna11, Nuak1, Ckap4, Cry1, Gm38575, Abtb3, ENSMUSG00000112479, ENSMUSG00000112613, Rtcb, Timp3, Gm17980, Gm48144, Bltp3b, Mir1251, ENSMUSG00000099307, Rmst, Gm32468,
Mir7688, Lta4h, Hal, Usp44, Plxnc1, ENSMUSG00000089618, ENSMUSG00000112439, ENSMUSG00000094523, Gm48507, Dcn, Gm34297, LOC118567817, Gm47223, Gm48204, Gm29674, Gm23698, Csrp2, Rpl6l, Gm30262, ENSMUSG00000112430, Gm40765, Tph2, Lgr5, Ptprb, Kcnmb4,
Kcnmb4os2, Rab3ip, ENSMUSG00000112627, Gm10936, Lyz2, ENSMUSG00000112796, ENSMUSG00000112458, ENSMUSG00000112711, Ifngas1, ENSMUSG00000112029, Gm34045, Cand1, Grip1, 9230105E05Rik, ENSMUSG00000088924, ENSMUSG00000112716, Wif1, ENSMUSG00000112846, Gm35696, D930020B18Rik, ENSMUSG00000111952, Gm48878, Sros1, Mir8104, Gm47862,
Gm9102, Gm9111, Gm47972, Mir546, Tsfm, Marchf9, Coxfa4l2, ENSMUSG00000086499, Zbtb39, Ackr5, Rdh1, Rdh16f1, Atp5f1b, ENSMUSG00000111947, Mip, Stat2, Il23a, Pan2, Ankrd52, ENSMUSG00000088393, Mir6915, Gm9176, Rpsa-ps2, Gdf11, Gm31793,
ENSMUSG00000081208, Gm11945, Pla2g3, ENSMUSG00000098503, ENSMUSG00000098948, Osbp2, Mtfp1, Gm11955, Zmat5, Uqcr10, ENSMUSG00000118486, ENSMUSG00000077524, Nacad, Gm11990, Gm11992, Sun3, Gm11998, Gm25058, Vstm2a, Gm12022, 4933406G16Rik, Gm12026, ENSMUSG00000096061, Gm12050, Gm12057,
ENSMUSG00000082576, Gm24917, Zrsr1, ENSMUSG00000085665, ENSMUSG00000085167, Gm12066, ENSMUSG00000086439, 4933427E13Rik, ENSMUSG00000065889, Gm12082, Eml6, Gm8098, Cimip6, ENSMUSG00000083655, Chac2, ENSMUSG00000085772, Il9r, Sh3pxd2b, 4930469K13Rik, C1qtnf2, Ccnjl, Ebf1, Gm37695, Gm12161, Sox30,
Itk, Havcr1, ENSMUSG00000082116, Or2v2, Or2y11, ENSMUSG00000092894, Gfpt2, ENSMUSG00000082545, Zfp354b, 4933414I15Rik, Gm12661, Col23a1, ENSMUSG00000086395, Tcf7, 9530068E07Rik, Leap2, Shroom1, Gm74490, Gm12212, Il4, ENSMUSG00000081098, Slc22a21, Cdc42se2, Gpx3, Anxa6,
Gm22884, Gm12238, Gemin5, Lypd9, Or2ab1, Lypd8l, Trim58, Or2t44, Gm12256, H2bc27, Gjc2, Mrpl55, 2610507I01Rik, Prss38, Gm15755, Snap47, Jmjd4, 1700007J10Rik, ENSMUSG00000085551, Gid4, Atpaf2, Usp22, B9d1, ENSMUSG00000060808, Prpsap2,
Gm12273, Zswim7, Ttc19, Snord49b, Snord49a, 2410006H16Rik, ENSMUSG00000085532, Gm12289, Pirt, Tmem220, Rcvrn, C78197, Arhgef15, Rangrf, Gm12306, Alox8, Kcnab3, Kcnab3os, Chd3, Tmem88, Sat2, Senp3, Tnfsf13os, Nlgn2, Cldn7,
Gabarap, Dlg4, Asgr2, Mgl2, Gm12311, Slc16a11, Bcl6b, ENSMUSG00000082145, Arrb2, Cxcl16, Zmynd15, Pld2, ENSMUSG00000072768, Kif1c, Inca1, Scimp, Rabep1, Rpain, Nup88, Pitpnm3, ENSMUSG00000084599, Tekt1, Ctns, Shpk, Trpv3,
Or3a15-ps1, Or3a1c, Or1p1, Mettl16, Gm28180, Dph1, Scarf1, Mir3971, Gm16075, Coro6, Eral1, Aldoc, Sarm1, Tmem97, Nos2, Ksr1, Gm44787, Adap2, Cdk5r1, Tmem98, Gm11417, Ccl2, Ccl7, Ccl11, Ccl12,
Tmem132e, Unc45bos, Slfn1, ENSMUSG00000064856, Taf15, Ccl4, Wfdc21, ENSMUSG00000084666, Acaca, Znhit3, Ppm1d, Tbx2, 2610027K06Rik, Tubd1, Rps6kb1, ENSMUSG00000088184, ENSMUSG00000098641, ENSMUSG00000104896, Rnf43, ENSMUSG00000085972, Mir142b, Mir142, Gm15892, Msi2, C030037D09Rik,
Akap1, Scpep1, Gm11496, ENSMUSG00000077706, Mycbpap, Gm11540, H1f9, Pdk2, Fam117a, Gm11521, Slc35b1, Gm29477, Nxph3, Gm37179, Ttll6, Mir196a-1, Hoxb8, Hoxb2, Hoxb1, Skap1, ENSMUSG00000075586, Prr15l, Sp6, Scrn2, Mrpl45,
ENSMUSG00000082715, Plxdc1, Pnmt, Gsdma, Psmd3, ENSMUSG00000085955, Csf3, Igfbp4, Krt39, Krtap2-20, Krtap4-25, Krtap17-1, Krt13, Gm11597, Gm20394, P3h4, Klhl10, Mir7116, Acly, Atp6v0a1, Ramp2, Gm11615, Aoc3, Rnd2, ENSMUSG00000085594,
Ppy, Hdac5, Mir8101, Rundc3a, Fzd2, ENSMUSG00000086283, Gjc1, C1ql1, Mir6931, ENSMUSG00000092371, Gm11643, Rprml, Wnt3, Arf2, Sppl2c, Gm11659, ENSMUSG00000082706, Gm11624, Tlk2, ENSMUSG00000099681, Cd79b, Prr29, Kpna2, Gm11715, ENSMUSG00000085245,
Mir6932, ENSMUSG00000087184, Gm11656, Rgs9, ENSMUSG00000099630, Gm11683, Abca6, ENSMUSG00000085985, Gm11674, Sox9, Gprc5c, Cd300a, Btf3-ps13, Cd300c, Cd300ld3, Ush1g, Otop2, Hid1, Cdr2l, Nup85, Gm25364, ENSMUSG00000087064, Cdk3, Foxj1, St6galnac2,
Gm11730, ENSMUSG00000085434, Tha1, Gm11738, ENSMUSG00000085548, Card14, Gm11762, Rptoros, Gm11766, ENSMUSG00000043993, Pde6g, Myadml2, Myadml2os, Notum, Tex19.2, Tex19.1, Ptchd3, Gm15643, Dnmt3aos, Gm48210, Gm31938, Gm48619, ENSMUSG00000111975, ENSMUSG00000112694, ENSMUSG00000111889,
Rhob, Msgn1, Cyria, Mycn, Rpl21-ps2, Gm49374, Gm48605, Gm48227, Gm36495, Mir3066, Gm47385, ENSMUSG00000112975, ENSMUSG00000057160, Grhl1, Klf11, Mboat2, 2900060N12Rik, Gm17746, ENSMUSG00000113587, Gm47799, ENSMUSG00000113616, Colec11, Pxdn, Tmem18, Gm25408,
Gm48100, 6030469F06Rik, Lamb1, Gm29541, Slc26a4, Gm25913, 5430401H09Rik, ENSMUSG00000092931, Twist1, Hdac9, ENSMUSG00000113792, Gm48369, ENSMUSG00000114141, Lsmem1, Gm17056, Lrrn3, Nrcam, Gm48535, Foxg1, Gm43517, Prkd1, 1700008C04Rik, Gm40421, Heatr5a, ENSMUSG00000064489,
Gm35818, Gm47552, Sptssa, Gm24296, Nfkbia, Nkx2-1, C87198, Pax9, Slc25a21, ENSMUSG00000086372, Ttc6, Gm47869, Mdga2, Lrr1, Dnaaf2, Pole2, Gm47545, Cdkl1, ENSMUSG00000113898, ENSMUSG00000114005, Gm47290, Gm48866, ENSMUSG00000112950, Gm46355, ENSMUSG00000113707,
Actr10, ENSMUSG00000114028, Daam1, Lrrc9, Six1, Gm33929, Gm8075, Snapc1, Gm47618, Syne2, Gpx2, Gm47218, Pals1, ENSMUSG00000088822, Arg2, Gm5654, Gm47874, Smoc1, Ttc9, ENSMUSG00000113303, Gm47681, Acot4, ENSMUSG00000113475, Acot3, Gm40474,
Acot5, Acot6, D030025P21Rik, Rps6kl1, Pgf, Mlh3, Batf, ENSMUSG00000091942, Ism2, Gm8557, Gm21937, Eif1ad13, Eif1ad14, ENSMUSG00000113854, Eif1ad16, Gm8634, Dio2, Gm26512, Gm47439, Spata7, Gm47116, Foxn3, Gm26839, Gm10432, Rps6ka5,
Gpr68, ENSMUSG00000097160, Tc2n, Chga, ENSMUSG00000095174, Gm47201, ENSMUSG00000090185, Ifi27l2b, Serpina1e, Gm47672, Gm16084, Bcl11b, ENSMUSG00000082203, ENSMUSG00000113478, Begain, ENSMUSG00000098709, Gm27528, Gm47187, ENSMUSG00000113361, Dync1h1, Gm35558, Gm48632, Gm15996, A530016L24Rik, Adss1,
Siva1, Gm47474, ENSMUSG00000113830, Mir6941, Mta1, Crip2, Gm25622, Ighj2, Ighj1, Ighd4-1, ENSMUSG00000076655, Ighv14-2, Ighv14-3, Ighv9-2, Ighv9-3, Ighv14-4, ENSMUSG00000095200, ENSMUSG00000103254, ENSMUSG00000102773, ENSMUSG00000102281, ENSMUSG00000095130, Ighv1-42, Ighv1-49, ENSMUSG00000094198, Ighv1-56,
ENSMUSG00000095197, ENSMUSG00000094087, Ighv1-62-2, ENSMUSG00000076731, Ighv1-71, ENSMUSG00000096074, Ighv8-13, ENSMUSG00000106599, ENSMUSG00000096020, Ighv1-76, Ighv1-77, ENSMUSG00000105123, ENSMUSG00000094689, Ighv1-84, Vipr2, Ptprn2, ENSMUSG00000101814, Gm20613, Cdca7l, 2810429I04Rik, Calm4, Akr1c20, Gm47450, Adarb2, Idi1,
Gm48574, Gm8784, Gm48890, Edaradd, Gm30239, Gm48445, Gm48455, Gm18879, Gm18880, Gm47884, Gm48017, Gli3, ENSMUSG00000097806, Gpr141, Gm47665, H3c10, ENSMUSG00000105014, H3c11, ENSMUSG00000105839, Vmn1r202, Vmn1r-ps126, Gm11333, H2ac10, H3c8, ENSMUSG00000105109,
H4c6, Gm22452, Hfe, Gm11338, H4c1, H3c1, Scgn, BC005537, Gpld1, Prl7b1, Gm18881, ENSMUSG00000082861, 2610307P16Rik, Sox4, Gm47259, Mboat1, Hus1b, Gm22330, Gm11376, A530084C06Rik, ENSMUSG00000087220, Gm48883, Gm11383, Vmn2r-ps94, Gm17084,
4930447K03Rik, Gm47076, Tubb2b, ENSMUSG00000113554, Fam50b, Gm47711, Gm47730, Gm49350, Gm47994, ENSMUSG00000114866, Gm47348, Gm47038, Gm47067, Gm26877, Adtrp, Phactr1, ENSMUSG00000112983, Cd83, Gm2233, Gm27007, Gm34276, Gm47523, Dek, ENSMUSG00000114681, ENSMUSG00000114843,
4931429P17Rik, ENSMUSG00000095214, Susd3, Bicd2, Ecm2, 4930518P08Rik, S1pr3, Shc3, ENSMUSG00000092648, Gadd45g, ENSMUSG00000113737, Nfil3, Gm2762, ENSMUSG00000113329, Gm48615, ENSMUSG00000025867, Arl10, Sncb, Prelid1, Mir6945, Neurog1, Cxcl14, Slc25a48, Smim32, Klhl3,
Gm48441, Gm34558, Spata31d1e, Gm46419, Gas1, Gm48500, Ctsm, ENSMUSG00000096212, ENSMUSG00000113626, Gm3604, ENSMUSG00000095876, Zfp1008, ENSMUSG00000095020, ENSMUSG00000113473, Platr25, ENSMUSG00000096098, ENSMUSG00000113637, Prxl2c, Ctsl, ENSMUSG00000110393, Zfp455, Zfp459, Zfp874a, Gm38307, Zfp273,
ENSMUSG00000113790, Ice1, ENSMUSG00000113796, Sdha, Ccdc127, Lrrc14b, Zfp72, Rhobtb3, Gpr150, Gm49375, Gm4813, Gm55122, Gm8447, Rasgrf2, Ankrd34b, Jmy, AW495222, Scamp1, ENSMUSG00000114056, Pde8b, F2r, F2rl2, Gm48138, 1700029F12Rik, ENSMUSG00000097932,
Rps18-ps4, Gm34388, Mccc2, Ocln, Gm25631, ENSMUSG00000042590, Gm31452, AI197445, ENSMUSG00000114775, Gm48533, Gm15322, Ankrd55, Gm48879, Gm47850, Plpp1, Mcidas, Gpx8, Snx18, Gm47776, Hcn1, Tmem267, 3110070M22Rik, Gm48300, Tcstv4, Gm3248,
Abhd6, Pdhb, Fam107a, Gm48370, Gm48430, ENSMUSG00000089785, Gm48267, Gm5087, Rpl19-ps4, ENSMUSG00000098694, Thoc7, ENSMUSG00000114476, ENSMUSG00000114586, Gm8517, Rarb, Gm48162, Gm48481, ENSMUSG00000114548, ENSMUSG00000114224, Rtraf, ENSMUSG00000114875, Dusp13b, Gm47921, ENSMUSG00000114922, 4933413J09Rik,
Gm18215, Dennd6a, Appl1, Il17rd, ENSMUSG00000097002, Gm48004, Gm35281, ENSMUSG00000114553, Stimate, Mustn1, Nt5dc2, Sema3g, ENSMUSG00000057606, Msmb, Fam170b, Arhgap22, A630023A22Rik, Gprin2, Gm49168, Syt15, Gm49202, Gm48953, Cdhr1, Sh2d4b, Prxl2a,
Dydc1, Mat1a, Sftpd, Gm9597, ENSMUSG00000089901, Gm32857, Gm15765, Styx, ENSMUSG00000115275, 4930527F14Rik, Gm41144, Gm37257, Gm15222, Gm48949, ENSMUSG00000115100, Gm49134, Gm41148, Gm35360, Gm49310, Ttc5, Osgep, Apex1, Pnp2, Rnase11, Rnase12,
Rnase6, Rnase1, Gm16617, Gm49258, Gm43766, Or4e2, Trav6n-6, Trdv2-2, Gm43647, Gm43434, Mmp14, Prmt5, 4931414P19Rik, Slc7a8, Slc22a17, Efs, Gm49130, Jph4, Dhrs4, Fitm1, Gm15932, Mdp1, Ltb4r1, Ctsg, Gzmc,
Gm16973, Gjb2, ENSMUSG00000090881, Gm18073, C1qtnf9, Mipep, Mipepos, Gm49298, Trim13, Prss52, 4930471C04Rik, Mir124a-1, Mir3078, Kif13b, Esco2, Adra1a, Mir6539, Gm47212, Stc1, ENSMUSG00000114833, Nkx3-1, R3hcc1, Reep4, Mlnr-ps, Gm41206,
Gm4606, Nudt15, Gm49165, Gm49164, 4933402J15Rik, Gm49200, ENSMUSG00000115092, Rgcc, Elf1, ENSMUSG00000093684, Pcdh17, Gm9275, Klhl1, Klf5, ENSMUSG00000054391, Gm41231, ENSMUSG00000095037, Gm34589, Slain1, ENSMUSG00000093192, 4930432J09Rik, Pou4f1, 4930449E01Rik, Gm48970, Slitrk6,
Gm37495, Gm49010, Mir18, Mir19a, Mir20a, Mir17, Mir92-1, Mir19b-1, ENSMUSG00000077661, Rap2a, ENSMUSG00000100585, Gm5089, Zic2, 2610035F20Rik, Pcca, Gm49093, Gm20957, Gm38282, ENSMUSG00000095663, Capsl, Il7r, Prlr, Adamts12, ENSMUSG00000115840, ENSMUSG00000115138,
Ankrd33b, ENSMUSG00000115063, Matn2, Rida, Pop1, Mir599, Mir875, Gm48965, Gm48961, Fbxo43, ENSMUSG00000115811, ENSMUSG00000115834, Gm41300, Gm15941, ENSMUSG00000115009, Baalc, Cthrc1, Zfpm2, Angpt1, Emc2, Gm10373, Tmem74, Sybu, Gm19236, Aard,
Gm27926, Tnfrsf11b, Gm7566, Gm18152, Ccn3, Tbc1d31, Anxa13, ENSMUSG00000115576, Washc5, Nsmce2, Gm20150, Gm7708, Gm2682, ENSMUSG00000116498, Gm49498, Pvt1, ENSMUSG00000098998, Gm49241, Hhla1, Ndrg1, ENSMUSG00000091412, 1700012I11Rik, Gm49422, Gm6569, Mroh5,
Ly6d, Ly6k, Gm5960, Gm28502, Ly6c2, Ly6a2, Ly6g, Ly6g2, Gpihbp1, Zfp41, Mafa, Mroh6, Pycr3, Eppk1, Grina, Oplah, Scx, Catsperq, Lrrc14, Recql4, Arhgap39, Gm49540, ENSMUSG00000095245, Gm24056, ENSMUSG00000116413,
Apol7e, Foxred2, Gm49490, ENSMUSG00000116260, Elfn2, Gcat, Mir1943, Tmem184b, Josd1, Gtpbp1, Cbx7, ENSMUSG00000116125, Syngr1, Mgat3, Gm49553, Gm31462, Gm17597, 4930407I10Rik, Gm49503, Pheta2, n-R5s41, Gm17206, Arfgap3, Parvb, Prr5,
Gm6847, Gm49539, Cerk, Gm49469, Gm49472, ENSMUSG00000093831, Ttll8, Panx2, Mir6959, ENSMUSG00000096784, Lrrk2, Gm15382, Pdzrn4, ENSMUSG00000109770, ENSMUSG00000116190, Tmem117, Gm22045, Gm38144, Rpap3, Vdr, Ccdc184, Lalba, Olfr278-ps1, Adcy6, Gm34152,
Wnt10b, Ddn, Kmt2d, Dhh, Gm49478, ENSMUSG00000095635, Fmnl3, Racgap1, Tmt1a3, Tmt1a2, Methig1, 1110013H19Rik, ENSMUSG00000090062, Slc4a8, Tmdd1, Gm16031, Gm35853, Krt80, Mir1941, Krt90, Rarg, Gm9918, Gm24128, Gm10337, Gm25141,
ENSMUSG00000036305, Gm4544, Hoxc10, Hoxc9, Itga5, ENSMUSG00000115819, Mefv, Crebbp, Glis2, Cdip1, Septin12, Gm42477, Ppl, AU021092, Gm41414, ENSMUSG00000008658, Gm25805, Atf7ip2, Emp2, Gm1600, Tekt5, Rmi2, Gm49960, Snn, Shisa9,
ENSMUSG00000109857, Gm49517, Gm49528, Gm53024, Gm49595, Ypel1, Gm9974, 2610318N02Rik, Mir130b, Mir301b, Gm6440, P2rx6, Lrrc74b, Scarf2, Rtn4r, Zdhhc8, Dgcr8, Tango2, ENSMUSG00000087556, Tbx1, Gm49601, Rps2-ps7, Gm42870, Gm25762, A930003A15Rik,
ENSMUSG00000099233, Gm49598, Cyp2ab1, ENSMUSG00000088049, Gm20615, Gm49750, 2510009E07Rik, Ehhadh, Gm49607, Gm5962, Tmem41a, ENSMUSG00000116847, Ahsg, Fetub, Snord2, Gm24201, BC106179, Masp1, Gm45338, Mir28a, AU015336, Gm32312, Fgf12, Atp13a5, Atp13a4,
Gm1968, Gp5, Ppp1r2, Gm536, Pak2, Gm15729, Bex6, Slc51a, Lmln, Gm17106, E130310I04Rik, Pdia5, Kpna1, ENSMUSG00000086324, Fam162a, Mix23, Gm23080, ENSMUSG00000096342, Gm10913, Csta3, ENSMUSG00000093822, ENSMUSG00000096823, Stfa1, Cstdc6, ENSMUSG00000079595,
Slc15a2, Iqcb1, Rabl3, Gtf2e1, Hgd, Cd80, Gm15575, ENSMUSG00000098472, Gm9968, Mir3081, ENSMUSG00000095796, 6430553K19Rik, Dppa4, Dppa2, Gm49771, Bbx, Gm29686, Mir5118, Gm22422, ENSMUSG00000116999, Adgrg7, Nit2, ENSMUSG00000097876, Tbc1d23, Cldnd1,
Gm9061, Gm9584, Vgll3, Gm22163, Hspa13, Gm30726, Mir99a, Gm11146, Gm49589, ENSMUSG00000092759, E330011O21Rik, Jam2, ENSMUSG00000098604, Cyyr1, Adamts1, Adamts5, Gm25896, Gm22808, ENSMUSG00000116885, Krtap24-1, Tiam1, ENSMUSG00000116553, Hunk, Gm49727, Gm49614,
Olig1, Gm7856, ENSMUSG00000098983, Cbr1, Gm49617, Gm49618, ENSMUSG00000116947, Sim2, Gm48978, Pigp, Ttc3, ENSMUSG00000116822, Ets2, Gm6599, Lca5l, B3galt5, Dscam, Mx2, Gm49797, Tmem181a, Gm29719, ENSMUSG00000116868, Dynlt1f, Gm49717, ENSMUSG00000116644,
Mir692-1, Rnaset2b, Gm49721, Rnaset2a, Gm49673, Pde10a, Gm34684, 4930452A19Rik, Map3k4, Slc22a3, Igf2r, ENSMUSG00000089525, Gm49959, Mas1, Pnldc1, Smok2b, ENSMUSG00000116655, ENSMUSG00000116718, Gm7177, Gm5232, ENSMUSG00000093602, Mmp25, Cldn9, Flywch1, Gm16275,
Eci1, Dnase1l2, Caskin1, Npw, Nme3, Telo2, Ccdc154, Unkl, Baiap3, Prss34, Tpsab1, Tpsb2, Cacna1h, Sstr5, Fbxl16, Nhlrc4, Prr35, D630044L22Rik, Gm50275, Gm20468, Gm50295, Itpr3os, Gm49793, Mir7218, Gm49741,
Pacsin1, Spdef, ENSMUSG00000086485, Bltp3a, Gm49802, ENSMUSG00000117171, Tead3, Gm49839, Mapk13, Brpf3, Gm49864, Trp53cor1, ENSMUSG00000117050, Cdkn1a, Tbc1d22b, Tmem217, Tmem217b, Gm28052, Gm20161, Btbd9, Gm50240, Glp1r, Rsph1, ENSMUSG00000118157, Gm38099,
Cbs, U2af1, ENSMUSG00000097305, ENSMUSG00000116414, Cyp4f17, Gm50046, Cyp4f14, Pram1, Angptl4, Kank3, Tapbp, Gm50336, H2-Ob, Notch4, Rnf5, Fkbpl, Gm20461, ENSMUSG00000095142, Cfb, Slc44a4, Neu1, Hspa1b, Sapcd1, Ly6g6c, Ly6g6e,
Gm23442, Aif1, Ltb, Mir6973a, Tnf, Mir6975, H2-Q2, H2-Q4, H2-Q10, Psors1c2, Muc21, Mucl3, ENSMUSG00000092219, Ier3, ENSMUSG00000098716, 2310061I04Rik, Gm16279, Mir1894, ENSMUSG00000073405, BC023719, ENSMUSG00000092457, Gm20545, ENSMUSG00000084750, ENSMUSG00000092317, Trim15,
ENSMUSG00000092239, Rnf39, H2-M6-ps, Zfp57, Mog, ENSMUSG00000092270, ENSMUSG00000090556, ENSMUSG00000092556, Or2n1d, ENSMUSG00000106106, ENSMUSG00000098082, Adgrf4, Slc25a27, Cyp39a1, ENSMUSG00000117217, Tmem151b, Slc29a1, Gm25008, Mrpl14, Tmem63b, Gm41584, ENSMUSG00000117287, Lrrc73, Crip3, Dnph1,
Cul9, Ptk7, Bicral, ENSMUSG00000089208, Taf8, Usp49, Gm21981, Treml1, Gm49893, Apobec2, Tspo2, Plcl2, Gm31143, Sult1c2, Sult1c2-ps1, Mark1-ps1, Shd, Nrtn, Rfx2, Alkbh7, Cd70, C3, Gm46575, Adgre1, Pja2,
Gm49866, Txndc2, ENSMUSG00000117229, Twsg1, Gm49925, Ndufv2, 2410021H03Rik, ENSMUSG00000117053, ENSMUSG00000097282, Mir1195, Gm49902, ENSMUSG00000097154, Gm41611, Gm49916, Capn13, Galnt14, Ltbp1, Gm50029, Gm37555, Gm49985, Gm23125, Galm, Arhgef33, Gm10190, Tmem178,
Pkdcc, Gm49967, Gm19696, Abcg8, ENSMUSG00000071036, Gm50011, Gm15978, 0610012D04Rik, Gm28676, Rpl36-ps4, Gm50040, Gm22542, Gm20939, Cul2, Bambi, ENSMUSG00000117395, Lyzl1, Map3k8, 4833419F23Rik, Gm50096, ENSMUSG00000117385, Thoc1, Greb1l, Gata6, Cables1,
Gm49968, Ankrd29, Lama3, Ttc39c, Gm50063, Mir1948, Cabyr, ENSMUSG00000117613, Gm10036, Dsc1, B4galt6, Garem1, ENSMUSG00000096341, Nol4, Gm49980, Gm16344, Gm49966, Proc, Gm5969, ENSMUSG00000097363, Map3k2, ENSMUSG00000117730, Cdc23, Hspa9, Snhg4,
Slc23a1, Prob1, Nrg2, E230025N22Rik, Ndufa2, Ik, Zmat2, Pcdhb1, Pcdhb2, Slc25a2, Pcdhgb1, Pcdhgb7, Gm26672, BC037039, Gm38182, Gnpda1, Gm15336, Gm15333, Gm50397, Gm31019, Sh3rf2, Tcerg1, Jakmip2, Spink1, Myot,
Ythdc2, ENSMUSG00000088804, Arl14epl, Sema6a, Sncaip, Ppic, 2210409D07Rik, Slc27a6, Iigp1, Mir7220, Pdgfrb, Csf1r, Bvht, Ablim3, Gm37774, Htr4, 2700046A07Rik, Apcdd1, Gm50128, Piezo2, ENSMUSG00000118375, Gm50352, ENSMUSG00000118045, Zfp532, Gm50174,
Gm50118, Gm50143, Gm50148, Gm9926, Gm50166, Tubb6, Psmg2, Cep76, Cep192, 4930549G23Rik, Mir145b, ENSMUSG00000110211, Gm23119, Gm23301, ENSMUSG00000094153, ENSMUSG00000118004, ENSMUSG00000073532, Ark2c, Gm26014, ENSMUSG00000087838, Setbp1, Gm18978, Gm19062, Naa12, Txnl4a,
Hsbp1l1, ENSMUSG00000097593, Kcng2, Rpl21-ps8, Gm50350, Gm31503, Gm50413, ENSMUSG00000118060, Gm50416, ENSMUSG00000118200, Gm50419, ENSMUSG00000118225, Gm50311, Cd226, Tmx3, Tesmin, Gal, Aldh3b2, Gstp1, Tmem134, Ptprcap, ENSMUSG00000117873, Ssh3, Kdm2a, Lrfn4,
Top6bl, Bbs1, Gm54420, Tmem151a, Cnih2, Cst6, Tsga10ip, ENSMUSG00000051133, Fosl1, Snx32, Cdc42ep2, Men1, Mir6989, Pygm, Nrxn2, Kcnk4, Rcor2, Zfta, Lgals12, Plaat5, Chrm1, 9830166K06Rik, Snord22, Gm23246, Gm22744,
Gm22680, Ahnak, Gm50346, Rab3il1, Dagla, Tkfc, Ddb1, Tmem132a, Zp1, Ms4a15, AW112010, Ms4a4c, Or10q3, ENSMUSG00000108947, Glyat, Gm50276, Gm50277, ENSMUSG00000076305, Trpm6, C730002L08Rik, Mir1192, Gm41821, Mamdc2, Fxn, Gm16216,
Tmem252, Gm50342, Foxd4, Gm34432, ENSMUSG00000117720, Vldlr, Slc1a1, Gm9895, Rln1, Ric1, A930007I19Rik, Mlana, Gm50373, Gm50266, Gm29946, Acta2, Gm50239, Ifit3, Ifit3b, Slc16a12, Pank1, ENSMUSG00000092715, Ankrd1, ENSMUSG00000087579, Gm25268,
Lgi1, Gm50141, Gm50150, ENSMUSG00000089545, Aldh18a1, Gm50132, Cc2d2b, Arhgap19, Zdhhc16, Exosc1, Ankrd2, Hoga1, Crtac1, ENSMUSG00000092250, Slc25a28, Gm24400, Erlin1, ENSMUSG00000117958, Ndufb8, Gm35460, ENSMUSG00000117823, ENSMUSG00000100417, Btrc, ENSMUSG00000114673, 4833438C02Rik,
2310034G01Rik, Pcgf6, Col17a1, Mir8090, Cfap58, 1700054A03Rik, 4833407H14Rik, Rbm20, Gm32441, ENSMUSG00000067063, 4930449E18Rik, Trub1, Spmip5, Emx2, Emx2os, ENSMUSG00000105118, Sfxn4, Mplkipl1, Bend7, ENSMUSG00000086670, Gm23118, Proser2, ENSMUSG00000087485, Gm38386, Gm13219,
Mir669a-2, Mir297b, Mir466d, ENSMUSG00000088833, ENSMUSG00000092697, ENSMUSG00000092961, Gm18547, ENSMUSG00000083900, Itga8, Gm37255, Trdmt1, St8sia6, ENSMUSG00000104106, Cacnb2, Gm37437, Plxdc2, ENSMUSG00000076950, Skida1, Commd3, ENSMUSG00000065644, Gm13377, Gm13337, Il36a, Gm38383, Nsmf
